acyltransferase activity, transferring groups other than amino-acyl groups
Caenorhabditis elegans, Gene Ontology annotations

Catalysis of the transfer of an acyl group, other than amino-acyl, from one compound (donor) to another (acceptor).

Identifier: GO:0016747
Synonyms: transferase activity, transferring acyl groups other than amino-acyl groups
Parent terms: is a acyltransferase activity
Child terms with annotated genes: acetyl-CoA C-acyltransferase activity (4); fatty acid synthase activity (3); 3-oxoacyl-[acyl-carrier-protein] synthase activity (3); glycerol-3-phosphate O-acyltransferase activity (1); sterol O-acyltransferase activity (1); fatty acid elongase activity (9); carnitine O-acyltransferase activity (10); acetyltransferase activity (58); palmitoyltransferase activity (29); acylglycerol O-acyltransferase activity (7); malonyltransferase activity (1); succinyltransferase activity (1); lipoyltransferase activity (1); myristoyltransferase activity (1); protein-cysteine S-acyltransferase activity (17); glucosaminyl-phosphatidylinositol O-acyltransferase activity (1); propanoyl-CoA C-acyltransferase activity (1); lipoyl(octanoyl) transferase activity (1); dihydrolipoamide branched chain acyltransferase activity (1); 1-acylglycerophosphocholine O-acyltransferase activity (2); sphingosine N-acyltransferase activity (3); tRNA N(6)-L-threonylcarbamoyladenine synthase activity (2); lysophospholipid acyltransferase activity (8); 1-acylglycerophosphoethanolamine O-acyltransferase activity (1); 1-acylglycerophosphoserine O-acyltransferase activity (1); protein N-acyltransferase activity (27); NAD-dependent protein lysine deacylase activity (4); palmitoleoyltransferase activity (1)
Aspect: molecular function
Evidence codes: IBA biological aspect of ancestor; IDA direct assay; IEA electronic annotation; ISS sequence or structural similarity

Genes annotated directly (5):
- F43H9.4 (Glycine N-acyltransferase-like protein): enables, IBA; IEA
- mboa-1 (O-acyltransferase): enables, IEA; IBA
- mboa-6 (Lysophospholipid acyltransferase 5): enables, ISS PMID:18782225
- mboa-7 (Membrane-bound acylglycerophosphatidylinositol O-acyltransferase mboa-7): enables, IDA PMID:18094042
- T10B10.4 (Glycine N-acyltransferase-like protein): enables, IBA; IEA

Genes annotated directly: enables, IEA (102):
acaa-2, acl-4, acl-5, acl-6, acl-7, anat-1, bus-1, C01G10.10, C56G2.15, D2023.4, daf-22, daf-31, dgat-2, dgtr-1, elpc-3, F21C10.9, F27C8.2, F30F8.10, F31F7.1, F36G3.2, F40F4.7, F54E7.9, gna-1, gna-2, hadb-1,
jmjd-5, K07B1.4, kat-1, M79.2, natb-1, natc-2, nath-10, nrf-6, oac-1, oac-10, oac-11, oac-12, oac-13, oac-14, oac-15, oac-16, oac-17, oac-19, oac-2, oac-20, oac-21, oac-22, oac-23, oac-24, oac-25,
oac-26, oac-27, oac-28, oac-29, oac-3, oac-30, oac-31, oac-32, oac-34, oac-35, oac-36, oac-37, oac-38, oac-39, oac-4, oac-40, oac-41, oac-42, oac-43, oac-44, oac-45, oac-46, oac-48, oac-49, oac-5,
oac-50, oac-51, oac-52, oac-53, oac-54, oac-55, oac-56, oac-57, oac-58, oac-59, oac-6, oac-7, oac-8, oac-9, pcaf-1, plag-15, R13D11.4, rhy-1, T02G5.7, T10B5.4, T24A6.20, Y38A10A.7, Y53G8B.2, Y67D2.5, Y71H2AM.1,
Y75B8A.37, ZK228.4

Further genes annotated to more specific terms (96):
mcat-1, fasn-1, dhhc-4, lagr-1, C49F5.5, sphk-1, cha-1, T25B9.1, mys-1, M7.8, R05H10.1, dbt-1, dhhc-6, ykt-6, abhd-5.2, elo-2, lsy-12, dlst-1, dlat-2, dhhc-14, R05H10.7, hyl-1, spe-21, W02D7.4, elo-6,
lpl-1, sptl-1, C29F9.5, pks-1, mys-4, cbp-3, acl-1, sptl-3, mys-2, abhd-5.1, dhhc-9, sir-2.1, cpt-2, dhhc-10, elo-4, hhat-1, atat-2, acl-2, M7.12, dhhc-11, nrps-1, elo-1, cbp-2, eco-1, cpt-4,
C29F9.6, nmt-1, dhhc-2, mom-1, cpt-3, F41E7.6, cbp-1, dhhc-8, T20B3.1, elo-8, sptl-2, pigw-1, F10G8.9, F33A8.4, ceh-93, hhat-2, lipt-1, elo-7, sir-2.2, W02D7.5, dhhc-13, elo-5, ZK1098.11, dhhc-12, natc-1,
acl-12, ZK1010.10, dlat-1, taf-1, sir-2.3, W03F9.4, hat-1, dhhc-1, B0395.3, lid-1, elo-3, acl-3, cpt-1, dhhc-7, elo-9, mec-17, dhhc-3, cpt-5, cpt-6, spe-10, sir-2.4
